Organism: Xenopus laevis
Source: Alliance of Genome Resources disease annotations
Evidence codes: IEA electronic annotation

Associated genes (8):
- cxcl8a.L (C-X-C motif chemokine ligand 8a gene 1 L homeolog): marker via orthology, IEA based on CXCL8 (Hsa)
- col2a1.S (collagen, type II, alpha 1 S homeolog): implicated via orthology, IEA based on COL2A1 (Hsa)
- il6.S (interleukin 6 S homeolog): implicated via orthology, IEA based on IL6 (Hsa)
- il6.L (interleukin 6 L homeolog): implicated via orthology, IEA based on IL6 (Hsa)
- cxcl8a.S (C-X-C motif chemokine ligand 8a gene 1 S homeolog): marker via orthology, IEA based on CXCL8 (Hsa)
- il10.L (interleukin 10 L homeolog): implicated via orthology, IEA based on IL10 (Hsa)
- il10.S (interleukin 10 S homeolog): implicated via orthology, IEA based on IL10 (Hsa)
- col2a1.L (collagen, type II, alpha 1 L homeolog): implicated via orthology, IEA based on COL2A1 (Hsa)

Disease: chorioretinitis
Inflammation of the choroid in which the sensory retina becomes edematous and opaque. The inflammatory cells and exudate may burst through the sensory retina to cloud the vitreous body.
Identifier: DOID:8886
Synonyms: Chorioretinitides; Choroidoretinitis; Retinochoroiditis
Parent terms: is a choroiditis; is a retinitis
